Phenotype: decreased mitochondrial DNA content
Species: Mus musculus
Database: Mouse Genome Informatics, Mammalian Phenotype annotations of single-gene genotypes
Description: less than expected amount of DNA contained within the mitochondria of a mammalian cell
Identifier: MP:0011639
Synonyms: decreased mitochondrial genome size; decreased mtDNA amount; reduced mitochondrial DNA content
Parent terms: is a abnormal mitochondrial chromosome morphology
Child terms with annotated genes: decreased muscle fiber mitochondrial DNA content (8); decreased hepatocyte mitochondrial DNA content (7); decreased fat cell mitochondrial DNA content (3)

Genes whose perturbation gives this phenotype (15):
- Sucla2 (succinate-Coenzyme A ligase, ADP-forming, beta subunit): Sucla2<Gt(SAbetageo)1Bhg>/Sucla2<Gt(SAbetageo)1Bhg> PMID:24271779; Sucla2<Gt(IST10208H1)Tigm>/Sucla2<+> PMID:27496549
- Pdss2 (prenyl (solanesyl) diphosphate synthase, subunit 2): Pdss2<kd>/Pdss2<kd> PMID:23150520
- Oma1 (OMA1 zinc metallopeptidase): Oma1<tm1Otin>/Oma1<tm1Otin> PMID:22433842
- Mpv17 (MpV17 mitochondrial inner membrane protein): Mpv17/Mpv17 PMID:18818194
- Mgme1 (mitochondrial genome maintenance exonuclease 1): Mgme1<tm1.2Lrsn>/Mgme1<tm1.2Lrsn> PMID:29572490
- Hoxa11os (homeobox A11, opposite strand): Hoxa11os<em1Kaf>/Hoxa11os<em1Kaf> PMID:37494932
- Rnaseh1 (ribonuclease H1): Rnaseh1<tm1Crh>/Rnaseh1<tm1Crh> PMID:12667461
- Dguok (deoxyguanosine kinase): Dguok<tm1.1Anka>/Dguok<tm1.1Anka> PMID:31127938
- Lonp1 (lon peptidase 1, mitochondrial): Lonp1<tm1Otin>/Lonp1<tm1Otin> PMID:25017063
- Serac1 (serine active site containing 1): Serac1<em1Bcgen>/Serac1<em1Bcgen> PMID:35235340
- Polg2 (polymerase (DNA directed), gamma 2, accessory subunit): Polg2<tm1.1Wcc>/Polg2<tm1.1Wcc> PMID:23197651
- Ppargc1a (peroxisome proliferative activated receptor, gamma, coactivator 1 alpha): Ppargc1a<tm1Brsp>/Ppargc1a<+> PMID:29925537
- Tk2 (thymidine kinase 2, mitochondrial): Tk2<tm1Anka>/Tk2<tm1Anka> PMID:18434326; Tk2<tm1Mihi>/Tk2<tm1Mihi> PMID:18467430
- Fbxl4 (F-box and leucine-rich repeat protein 4): Fbxl4<tm1.2Lrsn>/Fbxl4<tm1.2Lrsn> PMID:32525278
- Tfam (transcription factor A, mitochondrial): Tfam<tm1.1Lrsn>/Tfam<tm1.1Lrsn> PMID:9500544

Further genes annotated to more specific terms (8):
Chchd10, Ctf1, Esrra, Gfer, Mto1, Opa1, Prkg1, Sesn2
